Gene set: GYPA
Species: Homo sapiens
Database: Enrichr library BioPlex 2017
Set type: proteins that physically interact with the named protein or belong to its complex
Resource: http://bioplex.hms.harvard.edu/

Genes (10):
GOLGA7 CLDND1 SLC67A1 STAT2 ATR TCAF2 TMEM192 DNM3 NEMF EEF1A2
